Organism: Homo sapiens
Source: PanelApp Australia gene panels (green: diagnostic grade; amber: borderline; red: low evidence) (part 1 of 6)

Genes on the panel (1727):
- AAAS: green, (biallelic; Achalasia-addisonianism-alacrimia syndrome, MIM#231550) PMID:29255950
- AARS1: red, (both monoallelic and biallelic; Epileptic encephalopathy, early infantile, 29, MIM# 616339; Charcot-Marie-Tooth disease, axonal, type 2N, MIM# 613287)
- AARS2: red, (biallelic; Leukoencephalopathy, and ovarian failure in females)
- ABAT: red, (biallelic; GABA-transaminase deficiency)
- ABCA12: red, (biallelic; Ichthyosis, congenital, autosomal recessive 4A (MIM#601277); Ichthyosis, congenital, autosomal recessive 4B (harlequin) (MIM#242500))
- ABCA3: red, (biallelic; Surfactant metabolism dysfunction, pulmonary, 3, MIM# 610921)
- ABCA4: red, (biallelic; Cone-rod dystrophy 3, 604116; Fundus flavimaculatus, 248200)
- ABCB11: red, (biallelic; Cholestasis, progressive familial intrahepatic 2, MIM# 601847; Cholestasis, benign recurrent intrahepatic, 2, MIM# 605479)
- ABCB4: red, (both monoallelic and biallelic; Cholestasis, progressive familial intrahepatic 3 MIM#602347; disorder of bile acid metabolism)
- ABCB7: red, (x-linked; Sideroblastic anaemia and ataxia)
- ABCC2 (ATP binding cassette subfamily C member 2): red, (biallelic; Dubin-Johnson syndrome, MIM# 237500) PMID:11477083 PMID:30344695
- ABCC6: green, (biallelic; Arterial calcification, generalized, of infancy, 2, #MIM614473) PMID:33005041 PMID:34355424
- ABCC8: green, (both monoallelic and biallelic; Hyperinsulinemic hypoglycemia, familial, MIM#256450)
- ABCC9: red, (monoallelic; Atrial fibrillation, familial; Cardiomyopathy, dilated)
- ABCD1: green, (x-linked; Adrenoleukodystrophy, MIM# 300100)
- ABCD4: green, (biallelic; Methylmalonic aciduria and homocystinuria, cblJ type MIM#614857) PMID:22922874 PMID:30651581
- ABCG5: green, (biallelic; Sitosterolaemia 2, MIM# 618666)
- ABHD12: red, (biallelic; Polyneuropathy, hearing loss, ataxia, retinitis pigmentosa, and cataract MIM#612674)
- ACAD8: red, (biallelic; Isobutyryl-CoA dehydrogenase deficiency MIM#611283)
- ACAD9: green, (biallelic; Mitochondrial complex I deficiency, nuclear type 20, MIM#611126)
- ACADL: red, (biallelic; Sudden infant death)
- ACADM: green, (biallelic; Medium chain acyl CoA dehydrogenase deficiency, MIM#201450)
- ACADS: red, (biallelic; Acyl-CoA dehydrogenase, short-chain, deficiency of 201470)
- ACADSB: red, (biallelic; 2-methylbutyrylglycinuria MIM#610006)
- ACADVL: green, (biallelic; VLCAD deficiency, MIM#201475) PMID:31372341 PMID:32885845
- ACAT1: green, (biallelic; Alpha-methylacetoacetic aciduria, MIM#203750)
- ACBD5 (acyl-CoA binding domain containing 5): red, (monoallelic; Thrombocytopaenia)
- ACE: red, (biallelic; Renal tubular dysgenesis, MIM# 267430) PMID:16116425 PMID:22095942
- ACO2: red, (biallelic; Cerebellar-retinal degeneration, infantile)
- ACOX1: red, (both monoallelic and biallelic; Peroxisomal acyl-CoA oxidase deficiency, MIM# 264470; Mitchell syndrome, MIM# 618960) PMID:32169171 PMID:17458872
- ACSF3: red, (biallelic; Combined malonic and methylmalonic aciduria) PMID:21841779 PMID:30740739
- ACTA1 (actin alpha 1, skeletal muscle): red, (monoallelic; Nemaline myopathy; Congenital myopathy with fiber type disproportion)
- ACTA2: green, (both monoallelic and biallelic (but biallelic mutations cause a more severe disease form); Aortic aneurysm, familial thoracic 6, MIM# 611788)
- ACTB (actin beta): red, (monoallelic; Baraitser-Winter syndrome; Neutrophil dysfunction and recurrent infection)
- ACTC1 (actin alpha cardiac muscle 1): red, (monoallelic; Atrial septal defect; Cardiomyopathy, familial hypertrophic)
- ACTG1: red, (monoallelic; Baraitser-Winter syndrome 2MIM#614583; Deafness, autosomal dominant 20/26 MIM#604717)
- ACTG2: red, (monoallelic; Visceral myopathy, MIM#155310; Megacystis-microcolon-intestinal hypoperistalsis syndrome 5, MIM# 619431)
- ACTN1: red, (monoallelic; Bleeding disorder, platelet-type, 15, MIM# 615193)
- ACTN2: red, (monoallelic; Cardiomyopathy, familial hypertrophic; Cardiomyopathy, dilated)
- ACTN4: red, (monoallelic; Glomerulosclerosis, focal segmental, 1, MIM#603278)
- ACVR1: red, (monoallelic; Fibrodysplasia ossificans progressiva, MIM# 135100) PMID:16642017 PMID:29089047
- ACVR2B (activin A receptor type 2B): red, (biallelic; Left-right axis malformation)
- ACVRL1: green, (monoallelic; Telangiectasia, hereditary hemorrhagic, type 2, MIM#600376) PMID:32894695
- ADA: green, (biallelic; Severe combined immunodeficiency due to ADA deficiency, MIM# 102700, MONDO:0007064) PMID:33974366
- ADA2: green, (biallelic; Vasculitis, autoinflammation, immunodeficiency, and haematologic defects syndrome, MIM# 615688)
- ADAM17: red, (biallelic; Neonatal inflammatory skin and bowel disease)
- ADAMTS13 (ADAM metallopeptidase with thrombospondin type 1 motif 13): green, (biallelic; Thrombotic thrombocytopenic purpura, familial, MIM#274150) PMID:31759790
- ADAMTS2 (ADAM metallopeptidase with thrombospondin type 1 motif 2): red, (biallelic; Ehlers-Danlos syndrome VIIc)
- ADAMTSL2: red, (biallelic; Geleophysic dysplasia 1, MIM# 231050)
- ADAR: amber, (biallelic; Aicardi-Goutieres syndrome 6, MIM# 615010) PMID:32877590
- ADGRG1: red, (biallelic; Polymicrogyria, bilateral frontoparietal, MIM#606854)
- ADGRV1: green, (biallelic; Usher syndrome, type 2C, MIM# 605472)
- ADK: red, (biallelic; Hypermethioninemia due to adenosine kinase deficiency, MIM# 614300) PMID:21963049 PMID:17120046
- AGA: red, (biallelic; Aspartylglucosaminuria, MIM# 208400 MONDO:0008830)
- AGL: green, (biallelic; Glycogen storage disease IIIa, MIM#232400) PMID:20631546 PMID:27106217
- AGPAT2: amber, (biallelic; Lipodystrophy, congenital generalized, type 1, MIM#	608594) PMID:29704234
- AGPS: red, (biallelic; Rhizomelic chondrodysplasia punctata, type 3)
- AGRN: green, (biallelic; Myasthenic syndrome, congenital, 8, with pre- and postsynaptic defects, MIM# 615120)
- AGT: red, (biallelic; Renal tubular dysgenesis)
- AGTR1: red, (biallelic; Renal tubular dysgenesis)
- AGXT: green, (biallelic; Hyperoxaluria, primary, type 1, MIM# 259900, MONDO:0009823) PMID:33789010
- AHCY: green, (biallelic; Hypermethioninemia with deficiency of S-adenosylhomocysteine hydrolase, MIM#	613752)
- AHI1: red, (biallelic; Joubert syndrome 3, MIM# 608629) PMID:15322546 PMID:15467982
- AHSP: red, (biallelic; Thalassaemia)
- AICDA: green, (biallelic; Immunodeficiency with hyper-IgM, type 2, MIM#	605258)
- AIFM1: red, (x-linked; Combined oxidative phosphorylation deficiency 6, 300816; Cowchock syndrome, 310490)
- AIP (AHR interacting HSP90 co-chaperone): red, (monoallelic; Pituitary adenoma predisposition, MIM# 102200)
- AIRE: green, (biallelic; Autoimmune polyendocrinopathy syndrome , type I, with or without reversible metaphyseal dysplasia, MIM#240300)
- AK1 (adenylate kinase 1): red, (biallelic; Hemolytic anemia due to adenylate kinase deficiency)
- AK2 (adenylate kinase 2): green, (biallelic; Reticular dysgenesis, MIM# 267500; MONDO:0009973) PMID:19043416 PMID:19043417
- AKAP9: red, (monoallelic; Long QT syndrome)
- AKR1D1: green, (biallelic; Bile acid synthesis defect, congenital, 2)
- AKT2: red, (monoallelic; Severe insulin resistance and diabetes mellitus)
- AKT3: red, (monoallelic; Megalencephaly-polymicrogyria-polydactyly-hydrocephalus syndrome)
- ALAS2: red, (x-linked; Anaemia, sideroblastic, 1, MIM# 300751; Protoporphyria, erythropoietic, X-linked, MIM# 300752)
- ALB (albumin): red, (biallelic; Analbuminemia, MIM# 616000)
- ALDH18A1: red, (both monoallelic and biallelic; Cutis laxa, autosomal recessive, type IIIA MIM#219150; Spastic paraplegia 9A, autosomal dominant MIM#601162)
- ALDH1A2: red, (monoallelic; Tetralogy of Fallot)
- ALDH3A2: red, (biallelic; Sjogren-Larsson syndrome MIM#270200)
- ALDH4A1: green, (biallelic; Hyperprolinemia, type II MIM#239510) PMID:31884946 PMID:34037900
- ALDH5A1: red, (biallelic; Succinic semialdehyde dehydrogenase deficiency, MIM# 271980)
- ALDH7A1: green, (biallelic; Epilepsy, pyridoxine-dependent, MIM#	266100) PMID:33200442
- ALDOA: red, (biallelic; Aldolase A deficiency)
- ALDOB: green, (biallelic; Fructose intolerance, hereditary, MIM# 229600)
- ALG1: red, (biallelic; Congenital disorder of glycosylation, type Ik 608540)
- ALG11: red, (biallelic; Congenital disorder of glycosylation type 1P)
- ALG12 (ALG12 alpha-1,6-mannosyltransferase): red, (biallelic; Congenital disorder of glycosylation, type Ig, MIM# 607143)
- ALG14: red, (biallelic; Myasthenic syndrome, congenital, 15, without tubular aggregates 616227; Intellectual developmental disorder with epilepsy, behavioral abnormalities, and coarse )
- ALG2: red, (biallelic; Congenital disorder of glycosylation, type Ii)
- ALG3: red, (biallelic; Congenital disorder of glycosylation, type Id, MIM# 601110)
- ALG6: red, (biallelic; Congenital disorder of glycosylation, type Ic (MIM#603147))
- ALG8: red, (biallelic; Congenital disorder of glycosylation, type Ih, MIM# 608104)
- ALG9 (ALG9 alpha-1,2-mannosyltransferase): red, (both monoallelic and biallelic; Gillessen-Kaesbach-Nishimura syndrome, MIM# 263210; Congenital disorder of glycosylation, type Il, MIM#608776) PMID:26453364 PMID:25966638
- ALK: red, (monoallelic; {Neuroblastoma, susceptibility to, 3} MIM#613014)
- ALMS1: red, (biallelic; Alstrom syndrome, MIM# 203800)
- ALOX12B: red, (biallelic; Ichthyosis, congenital, autosomal recessive 2, MIM# 242100)
- ALOXE3: red, (biallelic; Ichthyosis, congenital, autosomal recessive 3, MIM#606545)
- ALPL: green, (biallelic; Hypophosphatasia, childhood OMIM#241510; Hypophosphatasia, infantile OMIM#241500) PMID:31413732 PMID:30811537
- ALS2: red, (biallelic; Infantile onset ascending spastic paralysis (MIM#607225); Juvenile amyotrophic lateral sclerosis 2 (MIM#205100))
- ALX4: red, (both monoallelic and biallelic; Frontonasal dysplasia 2 MIM# 613451; Parietal foramina 2 MIM# 609597)
- AMACR (alpha-methylacyl-CoA racemase): green, (biallelic; Bile acid synthesis defect, congenital, 4, MIM# 214950) PMID:12512044
- AMELX: red, (x-linked; Amelogenesis imperfecta, type 1E, MIM# 301200)
- AMN: green, (biallelic; Megaloblastic anemia-1, Norwegian type, MIM#618882)
- AMPD1: red, (biallelic; Adenosine monophosphate deaminase deficiency)
- AMT: amber, (biallelic; Glycine encephalopathy MIM#605899) PMID:35683414
- ANK1: red, (both monoallelic and biallelic; Spherocytosis, type 1 MIM#182900)
- ANK2: red, (monoallelic; Complex neurodevelopmental disorder, MONDO:0100038)
- ANKH: red, (monoallelic; Craniometaphyseal dysplasia MIM#123000)
- ANKRD1: red, (monoallelic; Cardiomyopathy, hypertrophic; Cardiomyopathy, dilated)
- ANKRD26: red, (monoallelic; Thrombocytopaenia 2, MIM# 188000)
- ANO10: red, (biallelic; Spinocerebellar ataxia, autosomal recessive 10, MIM#613728)
- ANO5: red, (monoallelic; Muscular dystrophy, limb-girdle, type 2L; Gnathodiaphyseal dysplasia)
- ANTXR2: red, (biallelic; Hyaline fibromatosis syndrome, MIM# 228600; MONDO:0009229)
- AP1B1: amber, (biallelic; Keratitis-ichthyosis-deafness syndrome, autosomal recessive MIM#242150)
- AP1S3: red, (monoallelic; Pustular psoriasis)
- AP3B1: green, (biallelic; Hermansky-Pudlak syndrome 2, MIM# 608233 MONDO:0011997)
- AP3D1: amber, (biallelic; Hermansky-Pudlak syndrome 10, MIM# 617050) PMID:26744459 PMID:9697856
- AP4B1: red, (biallelic; Spastic paraplegia 47, autosomal recessive, MIM# 614066) PMID:24700674 PMID:32979048
- AP4E1: red, (biallelic; Spastic paraplegia 51, autosomal recessive, MIM# 613744) PMID:20972249 PMID:32979048
- AP4M1: red, (biallelic; Spastic paraplegia 50, autosomal recessive, MIM#	612936) PMID:31915823 PMID:32979048
- APC: red, (monoallelic; Adenomatous polyposis coli, MIM# 175100)
- APOA5: red, (monoallelic; Hyperchylomicronaemia, late-onset, MIM#	144650) PMID:23307945 PMID:31390500
- APOB: red, (monoallelic; Hypercholesterolaemia, familial, 2, MIM# 144010)
- APOE (apolipoprotein E): red, (biallelic; Sea-blue histiocyte disease)
- APP: red, (monoallelic; Alzheimer disease 1, familial)
- APRT: red, (biallelic; Adenine phosphoribosyltransferase deficiency, MIM#	614723)
- APTX: red, (biallelic; Ataxia, early-onset, with oculomotor apraxia and hypoalbuminaemia MIM#208920) PMID:30986824 PMID:26256098
- AQP2: green, (both monoallelic and biallelic; Diabetes insipidus, nephrogenic, 2, MIM#125800) PMID:7537761 PMID:11536078
- AR: red, (x-linked; Hypospadias 1, X-linked MIM#30063; Androgen insensitivity MIM#300068)
- ARFGEF2: red, (biallelic; Periventricular heterotopia with microcephaly (MIM#608097))
- ARG1: green, (biallelic; Arginase deficiency, MIM#207800)
- ARHGAP31: red, (monoallelic; Syndromic cutis aplasia & limb anomalies)
- ARHGEF9: red, (x-linked; Hyperekplexia and epilepsy)
- ARID1A: red, (monoallelic; Coffin-Siris syndrome)
- ARID1B: red, (monoallelic; Coffin-Siris syndrome 1 MIM#135900)
- ARL13B: red, (biallelic; Joubert syndrome)
- ARPC1B: green, (biallelic; Immunodeficiency 71 with inflammatory disease and congenital thrombocytopenia, MIM#617718)
- ARSA: green, (biallelic; Metachromatic leukodystrophy, MIM# 250100) PMID:25987178 PMID:23348427
- ARSB: green, (biallelic; Mucopolysaccharidosis VI (MPS6, MIM# 253200) PMID:31142378
- ARSL: red, (x-linked; Chondrodysplasia punctata, X-linked recessive)
- ARX: red, (x-linked; Lissencephaly, X-linked 2, MIM# 300215)
- ASCL1: red, (monoallelic; Congenital central hypoventilation)
- ASL: green, (biallelic; Argininosuccinic aciduria, MIM#207900)
- ASNS: red, (biallelic; Microcephaly, intellectual disability, cerebral atrophy & intractable seizures)
- ASPA: red, (biallelic; Canavan disease MIM#271900)
- ASS1: green, (biallelic; Citrullinaemia, MIM#215700)
- ATIC: red, (biallelic; AICA-Ribosiduria)
- ATM: red, (biallelic; Ataxia-telangiectasia, MIM# 208900)
- ATN1: red, (monoallelic; Dentatorubral-pallidoluysian atrophy 1)
- ATP1A2: red, (both monoallelic and biallelic; Alternating hemiplegia of childhood 1, MIM#104290; Fetal akinesia, respiratory insufficiency, microcephaly, polymicrogyria, and dysmorphic facies, MIM# 619602) PMID:31608932 PMID:33880529
- ATP1A3 (ATPase Na+/K+ transporting subunit alpha 3): red, (monoallelic; Rapid-onset dystonia-parkinsonism)
- ATP2A1: red, (biallelic; Brody myopathy, OMIM # 601003)
- ATP2B2: red, (monoallelic; Deafness, autosomal dominant 82, MIM# 619804) PMID:30535804
- ATP6AP2: red, (x-linked; X-linked recessive intellectual deficit - epilepsy)
- ATP6V0A2: red, (biallelic; Cutis laxa, autosomal recessive, type IIA, MIM# 219200; Wrinkly skin syndrome, MIM#278250)
- ATP6V0A4 (ATPase H+ transporting V0 subunit a4): green, (biallelic; Distal renal tubular acidosis 3, with or without sensorineural hearing loss, MIM3	602722)
- ATP6V1B1: green, (biallelic; Distal renal tubular acidosis 2 with progressive sensorineural hearing loss, MIM# 267300)
- ATP7A (ATPase copper transporting alpha): green, (x-linked; Menkes disease, MIM# 309400) PMID:30594472
- ATP7B: green, (biallelic; Wilson disease MIM#277900)
- ATP8B1: red, (biallelic; Cholestasis, progressive familial intrahepatic 1, MIM# 211600; Cholestasis, benign recurrent intrahepatic, MIM# 243300)
- ATR: red, (biallelic; Seckel syndrome)
- ATRX: red, (x-linked; ATR-X-related syndrome MONDO:0016980)
- AUH: red, (biallelic; 3-methylglutaconic aciduria, type I , MIM#250950)
- AVP: green, (monoallelic; Diabetes insipidus, neurohypophyseal MIM#125700) PMID:32052034 PMID:31238300
- AVPR2: green, (x-linked; Diabetes insipidus, nephrogenic, MIM#304800)
- AXL: red, (monoallelic; Hypogonadotropic hypogonadism)
- B3GAT3: red, (biallelic; Multiple joint dislocations, short stature, craniofacial dysmorphism, and congenital heart defects)
- B3GLCT: red, (biallelic; Peters-plus syndrome, MIM#261540)
- B4GALT1: red, (biallelic; CDG syndrome type IId)
- B9D2 (B9 domain containing 2): red, (biallelic; Meckel syndrome)
- BAAT (bile acid-CoA:amino acid N-acyltransferase): red, (biallelic; Bile acid conjugation defect 1, MIM# 619232)
- BAG3: red, (monoallelic; Myopathy, myofibrillar; Cardiomyopathy, dilated)
- BANF1: red, (biallelic; Progeroid syndrome)
- BARD1: red, (monoallelic; Tetralogy of Fallot)
- BBS1: red, (biallelic; Bardet-Biedl syndrome 1, MIM# 209900)
- BBS10: red, (biallelic; Bardet-Biedl syndrome 10, MIM# 615987)
- BBS12: red, (biallelic; Bardet-Biedl syndrome 12, MIM# 615989)
- BBS2: red, (biallelic; Bardet-Biedl syndrome 2, MIM# 615981)
- BBS4: red, (biallelic; Bardet-Biedl syndrome 4, MIM#615982)
- BBS5: red, (biallelic; Bardet-Biedl syndrome 5, MIM#615983)
- BBS7: red, (biallelic; Bardet-Biedl syndrome 7, MIM# 615984)
- BBS9: red, (biallelic; Bardet-Biedl syndrome 9, MIM#615986)
- BCHE: green, (biallelic; Butyrylcholinesterase deficiency, MIM#	617936)
- BCKDHA: green, (biallelic; Maple syrup urine disease, type Ia, MIM# 248600)
- BCKDHB: green, (biallelic; Maple syrup urine disease, type Ib, MIM# 248600)
- BCKDK: green, (biallelic; Branched-chain keto acid dehydrogenase kinase deficiency, MIM#	614923)
- BCL9: red, (monoallelic; Congenital heart disease)
- BCS1L: red, (biallelic; Bjornstad syndrome, MIM# 262000; Leigh syndrome, MIM# 256000)
- BDNF: red, (monoallelic; Central hypoventilation syndrome)
- BICD2: red, (both monoallelic and biallelic; Spinal muscular atrophy, lower extremity-predominant, 2A, autosomal dominant, MIM# 615290; MONDO:0014121) PMID:23664116 PMID:23664119
- BIN1: red, (biallelic; Centronuclear myopathy 2, MIM# 255200)
- BLM: red, (biallelic; Bloom syndrome, MIM# 210900)
- BLNK: green, (biallelic; Agammaglobulinaemia 4, MIM#613502) PMID:10583958 PMID:32194234
- BLOC1S3: red, (biallelic; Hermansky-Pudlak syndrome 8)
- BLOC1S6 (biogenesis of lysosomal organelles complex 1 subunit 6): red, (biallelic; Hermansky-pudlak syndrome 9)
- BMP1: green, (biallelic; Osteogenesis imperfecta, type XIII , MIM#614856) PMID:33818922
- BMPR1A: red, (monoallelic; Polyposis, juvenile intestinal, MIM# 174900)
- BMPR2: red, (monoallelic; Pulmonary hypertension, familial primary, 1, with or without HHT, MIM# 178600)
- BNC2: red, (monoallelic; Total anomalous pulmonary venous return)
- BPGM: red, (biallelic; Erythrocytosis due to bisphosphoglycerate mutase deficiency)
- BRAF: red, (monoallelic; Cardiofaciocutaneous syndrome, MIM# 115150; Noonan syndrome 7, MIM# 613706)
- BRCA1: green, (biallelic; Fanconi anemia, complementation group S, MIM# 617883)
- BRCA2: green, (biallelic; Fanconi anaemia, complementation group D1, MIM# 605724)
- BRIP1: green, (biallelic; Fanconi anaemia, complementation group J, MIM#	609054)
- BSCL2: green, (biallelic; Lipodystrophy, congenital generalized, type 2, MIM# 269700; Berardinelli-Seip lipodystrophy)
- BSND: green, (biallelic; Bartter syndrome, type 4a, MIM# 602522)
- BTD: green, (biallelic; Biotinidase deficiency, MIM#253260)
- BTK: green, (x-linked; Agammaglobulinemia, X-linked 1, MIM#300755)
- C2: green, (biallelic; C2 deficiency, MIM#	217000) PMID:31421540
- C3: green, (biallelic; C3 deficiency, MIM#	613779)
- C5: green, (biallelic; C5 deficiency, MIM#	609536)
- C6: green, (biallelic; C6 deficiency, MIM#	612446)
- C7: green, (biallelic; C7 deficiency, MIM#	610102)
- C8A: red, (biallelic; C8 deficiency, type I, MIM#	613790)
- C8B: green, (biallelic; C8 deficiency, type II, MIM#	613789)
- C9: green, (biallelic; C9 deficiency, MIM#	613825)
- CA12: green, (biallelic; Hyperchlorhidrosis, isolated MIM#143860)
- CA2: green, (biallelic; Osteopetrosis, autosomal recessive 3, with renal tubular acidosis, MIM#259730)
- CA5A: green, (biallelic; Hyperammonaemia due to carbonic anhydrase VA deficiency, MIM#	615751)
- CABP2: green, (biallelic; Deafness, autosomal recessive 93, MIM# 614899)
- CACNA1A (calcium voltage-gated channel subunit alpha1 A): red, (monoallelic; Episodic ataxia, type 2, MIM# 108500)
- CACNA1C: amber, (monoallelic; Timothy syndrome, MIM#	601005; Brugada syndrome)
- CACNA1D: red, (biallelic; Primary aldosteronism, seizures, and neurologic abnormalities, MIM#	615474; Sinoatrial node dysfunction and deafness)
- CACNA1F: red, (x-linked; Aland Island eye disease MIM#300600; Cone-rod dystrophy, X-linked, 3 MIM#300476)
- CACNA1S: green, (monoallelic; Malignant hyperthermia susceptibility 5, MIM# 601887)
- CACNA2D1: red, (monoallelic; Brugada syndrome)
- CACNB2: red, (monoallelic; Brugada syndrome)
- CAD: green, (biallelic; Developmental and epileptic encephalopathy 50, MIM#	616457) PMID:28007989
- CALM1: amber, (monoallelic; Ventricular tachycardia, catecholaminergic polymorphic, 4, MIM# 614916)
- CALM2: amber, (monoallelic; Catecholaminergic polymorphic ventricular tachycardia MONDO:0017990)
- CALM3: green, (monoallelic; Long QT syndrome 16, MIM#618782)
- CAPN3: red, (biallelic; Muscular dystrophy, limb-girdle, autosomal recessive 1, MIM# 253600)
- CARD11: green, (both monoallelic and biallelic; Immunodeficiency 11A, autosomal recessive, MIM# 615206; Immunodeficiency 11B with atopic dermatitis, autosomal dominant, MIM# 617638) PMID:23374270 PMID:28628108
- CARS2: red, (biallelic; Epileptic encephalopathy)
- CASK: red, (x-linked; FG syndrome 4 MIM#300422; Intellectual developmental disorder and microcephaly with pontine and cerebellar hypoplasia MIM#300749)
- CASP10 (caspase 10): red, (monoallelic; Autoimmune lymphoproliferative syndrome II)
- CASQ2: amber, (biallelic; Ventricular tachycardia, catecholaminergic polymorphic, 2, MIM# 611938)
- CASR (calcium sensing receptor): green, (both monoallelic and biallelic; Hypocalcemia, autosomal dominant MIM#601198; Hyperparathyroidism, neonatal MIM#239200)
- CAV1: green, (biallelic; Lipodystrophy, congenital generalized, type 3, MIM#	612526) PMID:29704234
- CAV3: red, (monoallelic; Myopathy, distal, Tateyama type MIM#614321; Rippling muscle disease 2 MIM#606072)
- CAVIN1: green, (biallelic; Lipodystrophy, congenital generalized, type 4, MIM# 613327) PMID:19726876 PMID:20300641
- CAVIN4: red, (monoallelic; Cardiomyopathy, dilated)
- CBL: red, (monoallelic; Noonan syndrome-like disorder with or without juvenile myelomonocytic leukaemia, MIM# 613563)
- CBLIF: green, (biallelic; Intrinsic factor deficiency, MIM#	261000) PMID:35337622
- CBS: green, (biallelic; Homocystinuria (MIM# 236200)) PMID:27778219
- CC2D2A: red, (biallelic; Joubert syndrome 9, MIM# 612285; Meckel syndrome 6, MIM# 612284)
- CCDC39: red, (biallelic; Ciliary dyskinesia, primary, 14, MIM# 613807)
- CCDC40: red, (biallelic; Ciliary dyskinesia, primary, 15, MIM#613808)
- CCDC50: red, (monoallelic; Deafness, autosomal dominant 44 , MIM# 607453) PMID:27911912 PMID:24875298
- CCDC78: red, (monoallelic; Congenital myopathy with prominent internal nuclei and atypical cores)
- CCDC88C: red, (biallelic; Hydrocephalus)
- CCNQ: red, (x-linked; syndactyly-telecanthus-anogenital and renal malformations syndrome MONDO:0010408)
- CD164: red, (monoallelic; Deafness, autosomal dominant 66  MIM#616969)
- CD19: green, (biallelic; Immunodeficiency, common variable, 3, MIM#	613493)
- CD247: green, (biallelic; Immunodeficiency 25, MIM# 610163) PMID:16672702 PMID:17170122
- CD27 (CD27 molecule): green, (biallelic; CD27-deficiency MIM# 615122) PMID:22197273 PMID:22801960
- CD2AP: red, (biallelic; Glomerulosclerosis, focal segmental, 3)
- CD36: red, (biallelic; Platelet glycoprotein IV deficiency)
- CD3D (CD3 delta subunit of T-cell receptor complex): green, (biallelic; Immunodeficiency 19, MIM#	615617)
- CD3E (CD3 epsilon subunit of T-cell receptor complex): green, (biallelic; Immunodeficiency 18, MIM#	615615)
- CD3G: green, (biallelic; Immunodeficiency 17; CD3 gamma deficient MIM# 615607) PMID:31921117
- CD40: green, (biallelic; Immunodeficiency with hyper-IgM, type 3, MIM#	606843) PMID:29884852
- CD40LG: green, (x-linked; Immunodeficiency, X-linked, with hyper-IgM MIM# 308230)
- CD46: red, (biallelic; Haemolytic uraemic syndrome)
- CD55: green, (biallelic; Complement hyperactivation, angiopathic thrombosis, and protein-losing enteropathy, MIM# 226300) PMID:33398182
- CD70: green, (biallelic; Lymphoproliferative syndrome 3, MIM# 618261)
- CD79A: green, (biallelic; Agammaglobulinaemia 3, MIM#	613501)
- CD79B: green, (biallelic; Agammaglobulinaemia 6, MIM#	612692)
- CD81: red, (biallelic; Immunodeficiency, common variable, 6, MIM# 613496) PMID:20237408
- CD96: red, (biallelic; C syndrome)
- CDAN1 (codanin 1): red, (biallelic; Dyserythropoietic anaemia, congenital, type Ia, MIM#224120)
- CDC14A: green, (biallelic; Deafness, autosomal recessive 32, with or without immotile sperm, MIM# 608653)
- CDCA7 (cell division cycle associated 7): green, (biallelic; Immunodeficiency-centromeric instability-facial anomalies syndrome 3, MIM# 616910) PMID:26216346
- CDCA8: green, (both monoallelic and biallelic; Congenital hypothyroidism, MONDO:0018612, CDCA8-related) PMID:28025328 PMID:29546359
- CDH1: red, (monoallelic; Orofacial clefts; Gastric cancer)
- CDH23: green, (biallelic; Usher syndrome, type 1D (MIM# 601067); Deafness, autosomal recessive 12 (MIM # 601386))
- CDK5RAP2: red, (biallelic; Microcephaly 3, primary, autosomal recessive, MIM# 604804; MONDO:0011488)
- CDKL5: red, (x-linked; Epileptic encephalopathy, early infantile, 2, MIM 300672)
- CDKN1C: green, (monoallelic; IMAGe syndrome, MIM# 614732)
- CDKN2A: red, (monoallelic; {Melanoma, cutaneous malignant, 2}, MIM# 155601)
- CDON: red, (monoallelic; Holoprosencephaly)
- CDSN: red, (biallelic; Peeling skin syndrome 1, MIM#270300)
- CDT1: red, (biallelic; Meier-Gorlin syndrome 4, MIM# 613804; MONDO:0013431) PMID:22333897 PMID:21358632
- CEACAM16: red, (monoallelic; Hearing loss, autosomal dominant)
- CEBPE: green, (biallelic; Specific granule deficiency, MIM# 245480)
- CEP152: red, (biallelic; Microcephaly 9, primary, autosomal recessive, MIM# 614852; Seckel syndrome 5, MIM# 613823)
- CEP250: red, (biallelic; Cone-rod dystrophy and hearing loss 2 MIM#618358)
- CEP290: red, (biallelic; Bardet-Biedl syndrome 14, MIM# 615991; Joubert syndrome 5 610188)
- CEP41: red, (biallelic; Joubert syndrome)
- CEP78: red, (biallelic; Cone-rod dystrophy and hearing loss MIM#617236)
- CEP83: red, (biallelic; Nephronophthisis 18, MIM# 615862; ID) PMID:33938610 PMID:24882706
- CFB: red, (monoallelic; Haemolytic uraemic syndrome; Haemolytic uremic syndrome, atypical, susceptibility to, 4}, MIM#	612924)

Panel: Genomic newborn screening: BabyScreen+
This panel has been curated for use by the BabyScreen+ newborn screening project. Criteria used in condition selection: -Analytical validity:the variant spectrum is currently reliably detectable by accredited WGS pipelines. -Clinical validity: the gene-disease relationship is well established (generally corresponding to Strong/Definitive by ClinGen criteria) -Disease onset: exclusively or predominantly in childhood (<5 years) -Disease severity: causing significant morbidity or mortality -Diseases with an effective treatment available that alters the natural history of disease (e.g. medication, dietary supplement, enzyme replacement therapy, transplantation, gene therapy) Desirable: non-genetic confirmatory testing available Sources used in the development of this panel: gene lists developed by BabySeq, NC-Nexus, BeginNGS, BabyBeyond, Acute Care Additional Paediatric Findings, Guardian, Generation Study; additional resources rx-genes (PMID 33350578), TreatableID app (PMID 33845862), ClinGen Pediatric Actionability consensus assertions (definitive, strong and moderate; December 2022). Version 1.0 of the panel was used in the BabyScreen+ study (PMID 38275146, 41068466)
Parent terms: is a Screening
